Organism: Homo sapiens
Source: Harmonizome dataset TargetScan Predicted Conserved microRNA Targets
Set type: microRNA
Association: target gene-microRNA associations predicted using conserved miRNA seed sequences
Measurement: association by computational motif search

Genes (96):
- PPP1CB (protein phosphatase 1 catalytic subunit beta)
- GPM6A (glycoprotein M6A)
- PEG3 (paternally expressed 3)
- FCRL1 (Fc receptor like 1)
- PLPPR5 (phospholipid phosphatase related 5)
- ARID2 (AT-rich interaction domain 2)
- TAF7L (TATA-box binding protein associated factor 7 like)
- CDK5R1 (cyclin dependent kinase 5 regulatory subunit 1)
- PDE1B (phosphodiesterase 1B)
- ATP10B (ATPase phospholipid transporting 10B (putative))
- IL36B (interleukin 36 beta)
- CHD9 (chromodomain helicase DNA binding protein 9)
- ZSCAN20 (zinc finger and SCAN domain containing 20)
- GALNT2 (polypeptide N-acetylgalactosaminyltransferase 2)
- LASP1 (LIM and SH3 protein 1)
- KPNA1 (karyopherin subunit alpha 1)
- GRIPAP1 (GRIP1 associated protein 1)
- CMTR2 (cap methyltransferase 2)
- GLCE (glucuronic acid epimerase)
- BCORL1 (BCL6 corepressor like 1)
- DAAM2 (dishevelled associated activator of morphogenesis 2)
- RDH10 (retinol dehydrogenase 10)
- FBXL5 (F-box and leucine rich repeat protein 5)
- EFNB1 (ephrin B1)
- SMG6 (SMG6 nonsense mediated mRNA decay factor)
- CALCR (calcitonin receptor)
- RNF144A (ring finger protein 144A)
- DCX (doublecortin)
- TXNL4B (thioredoxin like 4B)
- UBR1 (ubiquitin protein ligase E3 component n-recognin 1)
- KDELR2 (KDEL endoplasmic reticulum protein retention receptor 2)
- RGL1 (ral guanine nucleotide dissociation stimulator like 1)
- DCUN1D5 (defective in cullin neddylation 1 domain containing 5)
- CD93 (CD93 molecule)
- MID2 (midline 2)
- KCNA1 (potassium voltage-gated channel subfamily A member 1)
- CSF1 (colony stimulating factor 1)
- CCDC85C (coiled-coil domain containing 85C)
- TLK2 (tousled like kinase 2)
- ADGRB3 (adhesion G protein-coupled receptor B3)
- TBL2 (transducin beta like 2)
- SYT9 (synaptotagmin 9)
- GANC (glucosidase alpha, neutral C)
- SMURF1 (SMAD specific E3 ubiquitin protein ligase 1)
- OTUD5 (OTU deubiquitinase 5)
- SPTBN4 (spectrin beta, non-erythrocytic 4)
- MTSS2 (MTSS I-BAR domain containing 2)
- ATL2 (atlastin GTPase 2)
- RPS6KA3 (ribosomal protein S6 kinase A3)
- DCAF8 (DDB1 and CUL4 associated factor 8)
- TM9SF3 (transmembrane 9 superfamily member 3)
- PIP4K2C (phosphatidylinositol-5-phosphate 4-kinase type 2 gamma)
- STN1 (STN1 subunit of CST complex)
- KSR2 (kinase suppressor of ras 2)
- SPIN1 (spindlin 1)
- PTGIR (prostaglandin I2 receptor)
- PTEN (phosphatase and tensin homolog)
- ELK1 (ETS transcription factor ELK1)
- NCK2 (NCK adaptor protein 2)
- FOXH1 (forkhead box H1)
- LRP5L (LDL receptor related protein 5 like (pseudogene))
- SPEG (striated muscle enriched protein kinase)
- CDH24 (cadherin 24)
- GJA5 (gap junction protein alpha 5)
- UBN2 (ubinuclein 2)
- FAM169BP (family with sequence similarity 169 member B, pseudogene)
- RAP1GDS1 (Rap1 GTPase-GDP dissociation stimulator 1)
- SORT1 (sortilin 1)
- RIMS1 (regulating synaptic membrane exocytosis 1)
- GPAT4 (glycerol-3-phosphate acyltransferase 4)
- LAMC2 (laminin subunit gamma 2)
- TPM4 (tropomyosin 4)
- RNF8 (ring finger protein 8)
- VGLL3 (vestigial like family member 3)
- HELZ (helicase with zinc finger)
- KIAA1755 (KIAA1755)
- LARP4B (La ribonucleoprotein 4B)
- SHANK3 (SH3 and multiple ankyrin repeat domains 3)
- PPM1E (protein phosphatase, Mg2+/Mn2+ dependent 1E)
- CPLX2 (complexin 2)
- SIN3A (SIN3 transcription regulator family member A)
- VASH1 (vasohibin 1)
- ZNF385A (zinc finger protein 385A)
- TAOK1 (TAO kinase 1)
- ENY2 (ENY2 transcription and export complex 2 subunit)
- ANKRD52 (ankyrin repeat domain 52)
- DIAPH1 (diaphanous related formin 1)
- PTGS1 (prostaglandin-endoperoxide synthase 1)
- PCGF3 (polycomb group ring finger 3)
- MTDH (metadherin)
- GSG1L (GSG1 like)
- TUB (TUB bipartite transcription factor)
- HLF (HLF transcription factor, PAR bZIP family member)
- ITGB3 (integrin subunit beta 3)
- ETS1 (ETS proto-oncogene 1, transcription factor)
- CAMTA1 (calmodulin binding transcription activator 1)

Set: hsa-miR-1193
Link: http://www.targetscan.org/cgi-bin/targetscan/vert_70/targetscan.cgi?mirg=hsa-miR-1193
